Organism: Escherichia coli K-12
Source: Gene Ontology annotations
Aspect: biological process
Evidence codes: ISO sequence orthology

Genes annotated directly (1):
- argT (lysine/arginine/ornithine ABC transporter periplasmic binding protein): acts upstream of or within, ISO PMID:3040734

Further genes annotated to more specific terms (3):
cadB, lysO, lysP

GO term: L-lysine transport
The directed movement of a L-lysine into, out of or within a cell, or between cells, by means of some agent such as a transporter or pore.
Identifier: GO:1902022
Parent terms: is a L-amino acid transport
Child terms with annotated genes: L-lysine transmembrane transport (3)
